Peters anomaly
Mus musculus, Alliance of Genome Resources disease annotations

A corneal disease characterized by a central corneal leukoma and absence of the posterior corneal stroma and Descemet membrane that has material basis in mutation in the PAX6 gene on chromosome 11p13, the PITX2 gene on chromosome 4q25, the CYP1B1 gene on chromosome 2p22.2, or the FOXC1 gene on chromosome 6p25.3.

Identifier: DOID:0060673
Parent terms: is a anterior segment dysgenesis 5; is a Corneal Opacity
Child terms with annotated genes: Peters plus syndrome (1)
Evidence codes: IEA electronic annotation; TAS traceable author statement

Associated genes (3):
- Cyp1b1 (cytochrome P450, family 1, subfamily b, polypeptide 1): implicated via orthology, IEA based on CYP1B1 (Hsa)
- Caprin2 (caprin family member 2): implicated, TAS (Caprin2<tm2a(EUCOMM)Wtsi>) PMID:26177727
- Pax6 (paired box 6): implicated, TAS (Pax6<4Neu>) PMID:11779807; TAS (Pax6<1Jrt>); TAS (Pax6<7Neu>) PMID:11779807; 2 more

Further genes annotated to more specific terms (1):
B3glct
